GO term: triacyl lipopeptide binding
Species: Mus musculus
Database: Gene Ontology annotations
Description: Binding to a lipopeptide containing a nonprotein moiety consisting of three acyl groups.
Identifier: GO:0042497
Synonyms: triacylated lipopeptide binding
Parent terms: is a lipopeptide binding
Aspect: molecular function
Evidence codes: IBA biological aspect of ancestor; IDA direct assay; ISO sequence orthology; NAS non-traceable author statement

Genes annotated directly (2):
- Tlr1 (toll-like receptor 1): enables, NAS PMID:12077222
- Tlr2 (toll-like receptor 2): enables, IDA PMID:17889651; IBA; ISO PMID:17889651
